# positive regulation of receptor-mediated endocytosis

Organism: Xenopus tropicalis
Source: Gene Ontology annotations
Aspect: biological process
Evidence codes: IBA biological aspect of ancestor

Any process that activates or increases the frequency, rate or extent of receptor mediated endocytosis, the uptake of external materials by cells, utilizing receptors to ensure specificity of transport.

Genes annotated directly (1):
- bicd1 (BICD cargo adaptor 1): involved in, IBA

Further genes annotated to more specific terms (2):
- pick1 (protein interacting with PRKCA 1)
- fmr1 (fragile X messenger ribonucleoprotein 1)

Identifier: GO:0048260
Synonyms: positive regulation of receptor mediated endocytosis; up regulation of receptor mediated endocytosis; up-regulation of receptor mediated endocytosis; upregulation of receptor mediated endocytosis
Parent terms: is a positive regulation of endocytosis; is a regulation of receptor-mediated endocytosis
Regulates: positively regulates receptor-mediated endocytosis
Child terms with annotated genes: positive regulation of receptor internalization (2)
